GOMF_MOLECULAR_SENSOR_ACTIVITY
Mus musculus, MSigDB 2026.2.Mm, GO molecular function

molecular sensor activity

Exact source: GO:0140299

Members (78):
- Pkd2l1 (polycystic kidney disease 2-like 1)
- Nlrp3 (NLR family, pyrin domain containing 3)
- Mlh1 (mutL homolog 1)
- Syt1 (synaptotagmin I)
- Rad51d (RAD51 paralog D)
- Syt8 (synaptotagmin VIII)
- Zfp598 (zinc finger protein 598)
- Xpc (xeroderma pigmentosum, complementation group C)
- Rilp (Rab interacting lysosomal protein)
- Egln2 (egl-9 family hypoxia-inducible factor 2)
- Syt12 (synaptotagmin XII)
- Rad51c (RAD51 paralog C)
- Efhd2 (EF hand domain containing 2)
- Gckr (glucokinase regulatory protein)
- Dmc1 (DNA meiotic recombinase 1)
- Syt3 (synaptotagmin III)
- Syt17 (synaptotagmin XVII)
- Msh5 (mutS homolog 5)
- Castor1 (cytosolic arginine sensor for mTORC1 subunit 1)
- Pms1 (PMS1 homolog 1, mismatch repair system component)
- Micu2 (mitochondrial calcium uptake 2)
- Syt13 (synaptotagmin XIII)
- Slc39a4 (solute carrier family 39 (zinc transporter), member 4)
- Pms2 (PMS1 homolog2, mismatch repair system component)
- Rab7 (RAB7, member RAS oncogene family)
- Efhd1 (EF hand domain containing 1)
- Xrcc2 (X-ray repair complementing 2)
- Efcab9 (EF-hand calcium binding domain 9)
- Ndufs2 (NADH:ubiquinone oxidoreductase core subunit S2)
- Micu1 (mitochondrial calcium uptake 1)
- Tmem63c (transmembrane protein 63c)
- Trpa1 (transient receptor potential cation channel, subfamily A, member 1)
- Pick1 (protein interacting with C kinase 1)
- Syt10 (synaptotagmin X)
- Msh2 (mutS homolog 2)
- Arfip2 (ARF interacting protein 2)
- Adcy10 (adenylate cyclase 10)
- Dctn1 (dynactin 1)
- Tmem63b (transmembrane protein 63b)
- Sar1a (secretion associated Ras related GTPase 1A)
- Syt11 (synaptotagmin XI)
- Syt15 (synaptotagmin XV)
- Ica1 (islet cell autoantigen 1)
- Syt9 (synaptotagmin IX)
- Efhb (EF hand domain family, member B)
- Syt7 (synaptotagmin VII)
- Syt5 (synaptotagmin V)
- Park7 (Parkinson disease (autosomal recessive, early onset) 7)
- Gcn1 (GCN1 activator of EIF2AK4)
- Scn7a (sodium channel, voltage-gated, type VII, alpha)
- Tmem63a (transmembrane protein 63a)
- Syt2 (synaptotagmin II)
- Gmppa (GDP-mannose pyrophosphorylase A)
- Ica1l (islet cell autoantigen 1-like)
- Ercc6 (excision repair cross-complementing rodent repair deficiency, complementation group 6)
- Pyroxd1 (pyridine nucleotide-disulphide oxidoreductase domain 1)
- Rad51 (RAD51 recombinase)
- Trpv4 (transient receptor potential cation channel, subfamily V, member 4)
- Syt6 (synaptotagmin VI)
- Map3k20 (mitogen-activated protein kinase kinase kinase 20)
- Msh4 (mutS homolog 4)
- Mlh3 (mutL homolog 3)
- Micu3 (mitochondrial calcium uptake family, member 3)
- Xrcc3 (X-ray repair complementing 3)
- Osbpl1a (oxysterol binding protein-like 1A)
- Pelo (pelota mRNA surveillance and ribosome rescue factor)
- Gck (glucokinase)
- Hdac6 (histone deacetylase 6)
- Rad23b (RAD23 homolog B, nucleotide excision repair protein)
- Msh3 (mutS homolog 3)
- Sirt6 (sirtuin 6)
- Syt4 (synaptotagmin IV)
- Gltp (glycolipid transfer protein)
- Rad51b (RAD51 paralog B)
- Slc38a9 (solute carrier family 38, member 9)
- Msh6 (mutS homolog 6)
- Aunip (aurora kinase A and ninein interacting protein)
- Sar1b (secretion associated Ras related GTPase 1B)
